Structure: OLQsoVL
Species: Caenorhabditis elegans
Database: Alliance of Genome Resources curated wild-type expression
Description: Quadrant outer labial socket
Identifier: WBbt:0004424
Parent terms: is a OL socket cell; part of anterior ganglion (ant); part of OL quadrant ventral left sensillum

Genes expressed here (11):
- inx-5 (Innexin-5): (Nematoda Life Stage, in situ reporter) PMID:19621339
- lev-8 (AcetylCholine Receptor): (Nematoda Life Stage, in situ reporter) PMID:15773900
- dpy-31 (Zinc metalloproteinase dpy-31): (Nematoda Life Stage, in situ reporter) PMID:20109220
- inx-13 (Innexin): (Nematoda Life Stage, in situ reporter) PMID:19621339
- itx-1 (InTestinal NeureXin-like): (Nematoda Life Stage, in situ reporter) PMID:21055481
- inx-12 (Innexin-12): (Nematoda Life Stage, in situ reporter) PMID:19621339
- nhr-67 (Nuclear hormone receptor family member nhr-67): (Nematoda Life Stage, in situ reporter) PMID:19641012
- unc-7 (Innexin;Innexin unc-7): (Nematoda Life Stage, in situ reporter) PMID:19621339
- pnc-1 (nicotinamidase): (Nematoda Life Stage, in situ reporter) PMID:24753121
- ptr-10 (SSD domain-containing protein): (Nematoda Life Stage, in situ reporter) PMID:18508862
- dpy-14 (Nematode cuticle collagen N-terminal domain-containing protein): (Nematoda Life Stage, in situ reporter) PMID:16496175
